Gene list: BL4938 (TRIM56)
Species: Homo sapiens
Database: Harmonizome dataset NURSA Protein Complexes
Set type: protein complex
Association: protein-protein complex associations by identification of protein in complex recovered using IP-MS
Measurement: protein complex by immuno-precipitation followed by mass spectrometry

Genes (218):
ABCA13, ACTB, ACTC1, ACTG1, ACTG2, ACTL6A, ADAMTS14, AHCTF1, AHNAK, ANLN, ARFGAP2, ARHGEF6, ARHGEF7, ASF1A, C10orf88, C12orf57, CCAR1, CCAR2, CCT2, CCT4, CCT7, CCT8, CDC7, CDK9, CHD8,
CLASP1, CNOT9, COIL, COPS4, COPZ1, CSTA, CTNND1, CUL2, DCD, DDB1, DDIT4, DDX17, DDX19A, DDX39A, DDX3Y, DDX46, DDX5, DDX56, DIDO1, DLAT, DLST, DNAH2, DNMT1, DSP, DYNC1H1,
DYNLL2, EDC4, EEF1A1, EEF1A2, EFCAB5, EIF4A1, EIF4A2, EIF4A3, ELF1, ELOB, ELOC, ETS2, FAM161A, FASN, FAT1, FBXO28, FHL3, FIP1L1, GCN1, GIT1, GIT2, GTF2I, GTF2IRD2B, H2AC8, H2BC10,
HCFC1, HDAC1, HDAC2, HECTD3, HELLS, HLTF, HMBOX1, HNRNPK, HNRNPM, HNRNPU, HNRNPUL2, HSP90AA1, HSP90AB1, HSP90B1, HSPA1B, HSPA1L, HSPA2, HSPA5, HSPA6, HSPA8, HSPB1, HSPD1, IQGAP1, KHDRBS1, KIF11,
KIF22, KIF23, KIF2C, KIFC1, KPNA1, KPNB1, LAS1L, LMNA, MAD1L1, MAD2L1, MAGED2, MATR3, MED22, MOB1A, MSH6, MTA2, MZT2B, NDRG1, NEDD1, NELFB, NONO, NOP9, NUDT21, NUMA1, NUP107,
PAPOLG, PARP1, PAXIP1, PCBP1, PCBP2, PCBP3, PDCD10, PDS5A, PHF8, PIAS2, PMS2, POLR1C, POLR3D, PRDX2, PTBP1, PUF60, RAB33B, RACGAP1, RAD50, RANBP2, RANGAP1, RAVER1, RBBP5, RBM25, RCN1,
RFC2, RFC3, RFC4, RFC5, RFX5, RGPD3, RIF1, RPA2, RPRD2, RPS27A, RUVBL1, RUVBL2, SAMD1, SEPTIN9, SFPQ, SHANK3, SLTM, SLU7, SMAD7, SMARCA5, SMARCB1, SMC1A, SNRNP200, SNRPA1, SNRPD3,
SP1, SRRM2, TANC2, TARDBP, TBL1XR1, TBL1Y, TCOF1, TDP1, TOP2A, TOP2B, TOP3B, TPR, TPX2, TRIM21, TRIM28, TRIM47, TRIM56, TRIP13, TTK, TUBA1B, TUBA1C, TUBA3E, TUBB, TUBB2A, TUBB4B,
TUBB6, TUBB7P, TUBG1, TUBG2, TUBGCP2, TUBGCP3, TUBGCP4, TUBGCP5, TUBGCP6, U2AF1, UBR5, WAPL, WIZ, WRNIP1, WTAP, XPO1, ZBTB21, ZC3H13
